# sleep

Organism: Bos taurus
Source: Gene Ontology annotations
Aspect: biological process
Evidence codes: IBA biological aspect of ancestor; IEA electronic annotation

Any process in which an organism enters and maintains a periodic, readily reversible state of reduced awareness and metabolic activity. Usually accompanied by physical relaxation, the onset of sleep in humans and other mammals is marked by a change in the electrical activity of the brain.

Genes annotated directly (2):
- HCRT (hypocretin neuropeptide precursor): involved in, IBA
- MCHR1 (melanin concentrating hormone receptor 1): involved in, IEA

Further genes annotated to more specific terms (1):
PLN

Identifier: GO:0030431
Parent terms: is a multicellular organismal process
Child terms with annotated genes: circadian sleep/wake cycle, sleep (1)
